Gene set: regulation of cell migration
Species: Homo sapiens
Database: Harmonizome dataset GO Biological Process Annotations 2023
Description: Any process that modulates the frequency, rate or extent of cell migration. (Gene Ontology, GO_0030334)
Link: http://amigo.geneontology.org/amigo/term/GO_0030334
Set type: biological process
Association: gene-biological process associations from curated gene annotations
Measurement: association by literature curation

Genes (435):
WASHC1, SFRP1, DUSP10, AKT2, MAGI2, SEMA4B, CYP1B1, HDAC2, CXCL16, NKD1, ACTN4, WNT11, CARMIL2, RECK, CEACAM6, NUMB, BRMS1L, ERBB4, CEACAM1, ADGRG3, SORL1, NTF3, FGF6, SPATA13, SACK1H,
LIMCH1, KRT5, MAZ, ANXA1, SUDS3, PDGFA, VEGFA, ADIPOQ, THY1, SST, PECAM1, PLXNB1, CSF1R, CGA, PLXNA2, SLIT2, FUT3, CORO1C, ARID4B, ADAM15, IFITM1, EPHA1, PODN, TNR, FLCN,
MYO1C, SEMA5B, KIF26A, SGK1, KIT, TPM1, NKX2-1, SDCBP, MIA3, CLEC7A, CAMK2B, RELN, CD74, ING2, PDGFD, RBBP4, TCAF1, FAM89B, PRKCA, CLDN19, DAB2, FSHB, LRRC15, PLXNC1, AIF1,
VCL, ADRA2A, RIGI, FGF22, FLT4, SGK3, CLN3, SEMA4G, KDR, PLXNA1, AMH, CHRD, IGF1R, ROR2, LMNA, SMAD7, PRKX, PIP5KL1, LAMB1, PTPRK, SPRY2, DAG1, CITED2, STC1, APC,
SH3RF2, PRR5L, APPL1, F2RL1, ADAM17, CARMIL1, PTK2B, MGAT3, MCTP1, HRAS, CBLL1, PTK2, ARHGAP4, OSGIN1, SEMA3E, FERMT2, ENPP2, SEMA4A, FGF19, HDAC1, SRCIN1, OGT, IL4, ULK4, FGF23,
SEMA6B, ACVR1, EGFR, BRMS1, BMP2, F2R, SASH1, PIK3R3, SAP30L, FGR, NEDD9, CDH11, SEMA4C, TMSB15A, FER, KANK1, AMOTL1, RCC2, CAMSAP3, CNTN1, SPHK1, MGAT5, SAP30, TMEFF2, DYNLL1,
SPAG9, FAM107A, NF2, CRIPTO, RAC1, FGF9, PLEKHG3, TRIM32, SEMA3F, ACVRL1, KRT16, NTNG2, FGF4, STAT3, EPHB2, ZNF304, PAK1, SNAI1, DUSP22, FGF3, TMSB4X, HACE1, FGF21, SFRP2, RET,
ZMYND8, MMP7, RAP2A, NAV3, MYLK, EPPK1, NEXN, ADORA3, GPNMB, FGF18, DRD2, TMIGD3, SRGAP1, ARSB, CCL26, CAMK2A, FGF1, PTEN, FGF5, SMO, PLXNA3, UBE2I, SIN3B, CXCR4, CASS4,
TMIGD1, KIF2A, FGF7, CDH1, CLIC4, LDLRAD4, ROBO1, FLT1, CX3CL1, CLDN1, SHH, WNT5B, CCR1, VSIR, ITGB1, SYNE2, SEMA6D, CYRIB, PDGFRA, BEX4, MACF1, DAAM2, HSPA5, SEMA5A, DPEP1,
TRADD, CCL7, SERPINE2, TCAF2, USP17L2, BCAR1, STX4, SEMA3G, RHOB, FGF2, TBCCD1, NF1, CCNA2, FERMT3, MEAK7, ARPIN, SNAI2, TGFBR1, LDB2, ROBO4, SEMA4D, MYOC, SEMA3D, APLP2, CCL5,
DDRGK1, PPM1F, RACK1, CSRP3, DACH1, CLDN3, ZNF268, FGF20, MMP14, CDH13, SEMA3C, SINHCAF, CLDN5, TMSB10, CDC42, CDH5, SEMA4F, ALOX15B, ITGAX, SRC, ARID2, EPHA2, DUSP3, IGSF10, RAP2C,
LDB1, PODXL, CORT, MAPK15, PIK3CD, PDGFB, PTPRJ, SIN3A, RFFL, PLAU, EPHA4, NGFR, SERPINB3, CEP43, RBBP7, SCAI, CPNE3, HBEGF, COL1A1, AMOTL2, PHACTR1, ZNF703, F10, CCL24, SOD2,
FGF17, FZD4, PDGFC, SEMA3B, VIL1, PDPN, GRB7, ABI3, SUN2, TGFB1, DLG5, ACE, RDX, GCNT2, ELP6, ADARB1, TNN, RAP2B, IGF1, EMILIN1, RNF20, TNC, FAM110C, INSR, NOTCH1,
PPP3CA, FUZ, THBS1, CCL11, ROCK1, MINK1, CLDN4, CAV1, ATM, GNA12, YTHDF3, SEMA6C, ADAM10, SEMA7A, MITF, ING1, ACTG1, PLXNA4, MYADM, CTNNA2, FOXO3, GRN, PARD6B, SERPINE1, KIF14,
AMOT, EGF, FLNA, TTBK2, RHOD, BMP10, ELP5, AKT1, CCL3, RIPOR1, ITGA6, TBX5, CEMIP, CD151, NTNG1, FYN, GPER1, DRD1, PTPRT, NOG, HAS2, TWIST2, CIB1, RNF41, FRMD5,
ROCK2, SRGAP3, RHOC, RUFY3, MDK, PLXNB2, LGR6, F7, LEF1, BST2, TNXB, STK24, STK26, NTRK3, PTPRU, ELP3, CXCL12, GTPBP4, TMSB4Y, ENG, HGF, MIEN1, MMRN2, PLXNB3, EMILIN2,
PDCD10, CCAR1, PLET1, SMIM22, TET1, SF3B3, TJP1, DPYSL3, ADAM9, TWIST1, XBP1, EDN1, SLURP1, CSF1, IGFBP5, DNAI3, TP53INP1, ARHGEF39, DOCK10, PDGFRB, ARID4A, RHOA, INS, IL1B, PLXND1,
TIAM1, SF3B4, ANGPTL3, MAP4K4, TRIP6, SULF1, FGF8, CTSH, LAMC2, JAG1
